Disease: Carcinoma, Basosquamous
Species: Homo sapiens
Database: DisGeNET, all sources
UMLS: C0007118
Class: Neoplastic Process

Score below 0.1, mostly text-mined (7):
- TYMP (thymidine phosphorylase)
- IDO1 (indoleamine 2,3-dioxygenase 1)
- VIM (vimentin)
- ARID1A (AT-rich interaction domain 1A)
- SCO2 (synthesis of cytochrome C oxidase 2)
- PDPN (podoplanin)
- TLR7 (toll like receptor 7)
